ZINEB
Homo sapiens, DSigDB

Evidence: PubChem bioassay activity

Targets (5):
- HPGD (15-hydroxyprostaglandin dehydrogenase): Potency 10.0 uM
- ALDH1A1 (aldehyde dehydrogenase 1 family member A1): Potency 11.2202 uM
- NR1I2 (nuclear receptor subfamily 1 group I member 2): Potency 70.7946 uM
- NFE2L2 (NFE2 like bZIP transcription factor 2): Potency 21.6899 uM; Potency 27.306 uM; Potency 68.5896 uM
- ALOX15 (arachidonate 15-lipoxygenase): Potency 12.5893 uM
